Organism: Homo sapiens
Source: DisGeNET, all sources
Class: Disease or Syndrome

Score 0.3 or more (1):
TP63

Score below 0.1, mostly text-mined (118):
CDKN2A, TP53, ESR1, PSMB9, ACTB, AKT1, CALD1, RPE65, UVRAG, PTDSS1, CKAP4, MYOCD, ACTG2, CASQ2, VCAN, DES, GAS6, IFNG, JAK1, KIT, MDM2, MYC, MYLK, PGR, PIK3CA,
PIK3CB, PIK3CD, PIK3CG, PTEN, TYRO3, SLMAP, SMUG1, H3P10, ABL1, ALDH1A1, AXL, BCL6, CCND2, CD34, CDSN, CFL2, COMT, CSF1, CSF3, CTNNB1, DAP, TIMM8A, DLX3, DMD, EEC1,
ELN, EZH2, FABP3, HRAS, HTC2, KRAS, LDHA, NAA10, MKI67, NOTCH3, ROR2, PCNA, PLAGL1, MAP2K7, PSME1, PTK2, RB1, S100A9, SMTN, SLC12A3, SPINT1, SRC, SRF, STAT1, STAT3,
TOP2A, TP53BP1, MLRL, TAM, H4C9, FZD6, H4C1, H4C4, H4C6, H4C12, H4C11, H4C3, H4C8, H4C2, H4C5, H4C13, H4C14, HDAC9, MVP, MED12, CDK2AP2, TUBB3, SPINT2, SUB1, RPP14,
PEG10, LAMTOR2, CD274, SF3B6, ANO1, HHAT, MIB1, CARD14, AZIN2, H4C16, GADL1, OSTN, LINC01194, MIRLET7D, MIR152, MIR320A, H4C15, H3P8

Disease: LIMB-MAMMARY SYNDROME
UMLS: C1863753
